Organism: Drosophila melanogaster
Source: Gene Ontology annotations
Aspect: biological process
Evidence codes: IEA electronic annotation; ISS sequence or structural similarity

Genes annotated directly (4):
- Argk1 (Arginine kinase 1): involved in, IEA
- Argk2 (Arginine kinase 2): involved in, IEA; ISS
- CG30274 (uncharacterized protein): involved in, IEA; ISS
- CG4546 (uncharacterized protein): involved in, IEA; ISS

GO term: phosphocreatine biosynthetic process
The chemical reactions and pathways resulting in the formation of phosphocreatine, a phosphagen of creatine which is synthesized and broken down by creatine phosphokinase.
Identifier: GO:0046314
Synonyms: phosphocreatine anabolism; phosphocreatine biosynthesis; phosphocreatine formation; phosphocreatine synthesis
Parent terms: is a phosphocreatine metabolic process; is a phosphagen biosynthetic process
